GO0043234 protein complex
Homo sapiens, miEAA, miRWalk GO mature

microRNAs (189):
hsa-miR-30d-5p hsa-miR-106b-5p hsa-miR-106a-5p hsa-miR-605-5p hsa-miR-223-3p hsa-miR-940 hsa-miR-504-5p hsa-miR-32-5p hsa-miR-181a-5p hsa-miR-505-5p hsa-miR-19a-3p hsa-miR-181b-5p hsa-miR-99b-3p hsa-miR-148b-3p hsa-miR-320a-3p hsa-miR-338-3p hsa-miR-433-3p hsa-let-7e-5p hsa-miR-199a-3p hsa-miR-26a-5p hsa-miR-296-3p hsa-miR-34c-5p hsa-miR-96-5p hsa-miR-744-5p hsa-miR-595
hsa-miR-149-5p hsa-miR-380-5p hsa-miR-193b-3p hsa-miR-192-5p hsa-miR-1285-3p hsa-miR-132-3p hsa-miR-29c-3p hsa-miR-615-3p hsa-miR-33a-5p hsa-miR-1301-3p hsa-miR-324-5p hsa-miR-769-5p hsa-miR-27a-3p hsa-miR-182-5p hsa-miR-141-3p hsa-miR-93-5p hsa-miR-18a-5p hsa-miR-206 hsa-let-7a-5p hsa-miR-375-3p hsa-miR-122-5p hsa-miR-1245a hsa-let-7f-5p hsa-let-7i-5p hsa-miR-509-3p
hsa-let-7b-5p hsa-miR-18b-5p hsa-miR-20a-5p hsa-miR-92b-3p hsa-miR-485-5p hsa-miR-107 hsa-miR-661 hsa-miR-150-5p hsa-miR-877-3p hsa-miR-16-5p hsa-miR-454-3p hsa-miR-103a-3p hsa-miR-483-3p hsa-miR-335-5p hsa-miR-1226-3p hsa-miR-425-3p hsa-miR-505-3p hsa-miR-766-3p hsa-miR-802 hsa-miR-1296-5p hsa-miR-215-5p hsa-miR-451a hsa-miR-3929 hsa-miR-301b-3p hsa-miR-455-3p
hsa-miR-378a-3p hsa-miR-374a-5p hsa-miR-22-5p hsa-miR-222-3p hsa-miR-98-5p hsa-miR-548b-3p hsa-miR-378a-5p hsa-miR-19b-3p hsa-miR-423-3p hsa-miR-130b-3p hsa-miR-218-5p hsa-miR-625-5p hsa-miR-652-3p hsa-miR-135a-5p hsa-let-7g-5p hsa-miR-1260b hsa-miR-15b-5p hsa-miR-708-5p hsa-miR-521 hsa-miR-10a-5p hsa-miR-200c-3p hsa-miR-194-5p hsa-miR-1908-5p hsa-let-7g-3p hsa-miR-124-3p
hsa-miR-103a-2-5p hsa-miR-143-3p hsa-miR-421 hsa-miR-424-5p hsa-miR-24-2-5p hsa-miR-199b-5p hsa-miR-185-5p hsa-miR-22-3p hsa-miR-17-3p hsa-miR-3934-5p hsa-miR-125a-5p hsa-miR-608 hsa-miR-30c-5p hsa-miR-30a-5p hsa-miR-214-3p hsa-miR-196a-5p hsa-miR-760 hsa-miR-935 hsa-miR-1229-3p hsa-miR-100-5p hsa-mir-31 hsa-let-7c hsa-miR-99a-5p hsa-miR-324-3p hsa-miR-195-5p
hsa-miR-769-3p hsa-miR-488-5p hsa-miR-31-5p hsa-miR-142-3p hsa-miR-146a-5p hsa-miR-326 hsa-miR-342-3p hsa-miR-340-5p hsa-miR-25-3p hsa-miR-27b-3p hsa-miR-130b-5p hsa-miR-128-3p hsa-miR-423-5p hsa-miR-612 hsa-miR-197-3p hsa-miR-145-5p hsa-miR-155-5p hsa-miR-210-3p hsa-miR-590-3p hsa-miR-92a-3p hsa-miR-30b-5p hsa-miR-377-3p hsa-miR-429 hsa-let-7c-5p hsa-miR-1-3p
hsa-miR-183-5p hsa-miR-331-3p hsa-miR-24-3p hsa-miR-212-3p hsa-miR-671-5p hsa-miR-484 hsa-miR-3928-3p hsa-miR-221-3p hsa-miR-186-5p hsa-miR-425-5p hsa-miR-204-5p hsa-miR-23a-3p hsa-miR-9-5p hsa-miR-23b-3p hsa-miR-101-3p hsa-miR-489-3p hsa-miR-449c-5p hsa-miR-125b-5p hsa-miR-26b-5p hsa-miR-340-3p hsa-miR-320b hsa-miR-18a-3p hsa-miR-21-5p hsa-miR-34b-3p hsa-miR-17-5p
hsa-miR-559 hsa-miR-376a-5p hsa-miR-7-5p hsa-miR-3943 hsa-miR-34b-5p hsa-miR-137-3p hsa-miR-15a-5p hsa-miR-10b-5p hsa-miR-34a-5p hsa-miR-199a-5p hsa-miR-877-5p hsa-miR-339-5p hsa-miR-93-3p hsa-miR-542-3p
